# 14525759-Table2

Organism: Homo sapiens
Source: Harmonizome dataset GeneSigDB Published Gene Signatures
Set type: PubMedID
Association: gene-PubMedID associations by PubMedID of publication reporting gene signature
Measurement: association by data aggregation

Genes (49):
PTPRU FARS2 ADGRL4 FLT1 RECK CXCR4 HBE1 EDNRA VEGFC CDA FMNL1 OPHN1 PDLIM7 S100A4 SORT1 LY75 CDH2 FBN1 CXCL8 BMP4 ADAMTS2 COL1A1 LHX6 FN1 EIF2AK2
PTK7 NR2F1 AVEN MAGEA1 LIG3 CDCP1 LDB2 TPD52L1 APOBEC3G EEF1A2 TNFAIP2 JUP NOX4 MTSS1 BGN COCH PDGFA EPHB6 BACH1 KCTD12 VCAN PBX2 ZNF22 DPT

Study: PMID:14525759
Link: http://genesigdb.org/genesigdb/signaturedetail.jsp?signatureId=14525759-Table2
